M15.28 Oxidative phosphorylation
Homo sapiens, BloodGen3 blood transcription modules

Module aggregate: A24
Method: co-expression across 16 blood transcriptome conditions

Genes (37):
- IDH3G (isocitrate dehydrogenase (NAD(+)) 3 non-catalytic subunit gamma)
- VPS4A (vacuolar protein sorting 4 homolog A)
- ELOVL1 (ELOVL fatty acid elongase 1)
- RIC8A (RIC8 guanine nucleotide exchange factor A)
- VPS26B (VPS26 retromer complex component B)
- EIF4A1 (eukaryotic translation initiation factor 4A1)
- CSRP1 (cysteine and glycine rich protein 1)
- SNX17 (sorting nexin 17)
- NUDT22 (nudix hydrolase 22)
- IFT27 (intraflagellar transport 27)
- DYNLRB1 (dynein light chain roadblock-type 1)
- SLC25A3 (solute carrier family 25 member 3)
- LOC440567
- LOC653147
- COX4I1 (cytochrome c oxidase subunit 4I1)
- PRCC (proline rich mitotic checkpoint control factor)
- FBXW5 (F-box and WD repeat domain containing 5)
- TMEM208 (transmembrane protein 208)
- ZNHIT1 (zinc finger HIT-type containing 1)
- CSNK2B (casein kinase 2 beta)
- APBA3 (amyloid beta precursor protein binding family A member 3)
- TRAPPC3 (trafficking protein particle complex subunit 3)
- UBXN1 (UBX domain protein 1)
- SDHC (succinate dehydrogenase complex subunit C)
- PSMB4 (proteasome 20S subunit beta 4)
- LOC730534
- TIMM29 (translocase of inner mitochondrial membrane 29)
- LOC339344
- SURF1 (SURF1 cytochrome c oxidase assembly factor)
- PITPNB (phosphatidylinositol transfer protein beta)
- LOC148915
- ATP2A2 (ATPase sarcoplasmic/endoplasmic reticulum Ca2+ transporting 2)
- SLC35D2 (solute carrier family 35 member D2)
- TMEM230 (transmembrane protein 230)
- IRAK1 (interleukin 1 receptor associated kinase 1)
- GANAB (glucosidase II alpha subunit)
- NDUFS5 (NADH:ubiquinone oxidoreductase subunit S5)
